SWSAP1
Homo sapiens, miEAA, miRTarBase mature

microRNAs (31):
- hsa-miR-6835-3p
- hsa-miR-378a-5p
- hsa-miR-6790-3p
- hsa-miR-6075
- hsa-miR-4294
- hsa-miR-548e-5p
- hsa-miR-4770
- hsa-miR-143-3p
- hsa-miR-125a-3p
- hsa-miR-3934-5p
- hsa-miR-8082
- hsa-miR-6879-3p
- hsa-miR-640
- hsa-miR-8055
- hsa-miR-4315
- hsa-miR-764
- hsa-miR-6088
- hsa-miR-4638-5p
- hsa-miR-6514-5p
- hsa-miR-1307-3p
- hsa-miR-3198
- hsa-miR-5699-3p
- hsa-miR-1289
- hsa-miR-129-5p
- hsa-miR-6821-3p
- hsa-miR-4534
- hsa-miR-155-5p
- hsa-miR-4708-5p
- hsa-miR-4790-5p
- hsa-miR-4421
- hsa-miR-4309
